# PYRROLIDINE DITHIOCARBAMATE

Organism: Homo sapiens
Source: Probes & Drugs

Targets (31):
- ALDH1A1 (aldehyde dehydrogenase 1 family member A1): biochemical pActivity 6.28
- ALOX12 (arachidonate 12-lipoxygenase, 12S type): biochemical pActivity 4.88
- ALOX15 (arachidonate 15-lipoxygenase): biochemical pActivity 5.8
- AMPC: biochemical pActivity 4.9
- CHRM1 (cholinergic receptor muscarinic 1): biochemical pActivity 5.35
- CYP1A2 (cytochrome P450 family 1 subfamily A member 2): biochemical pActivity 4.7
- CYP2C19 (cytochrome P450 family 2 subfamily C member 19): biochemical pActivity 5.0
- CYP2C9 (cytochrome P450 family 2 subfamily C member 9): biochemical pActivity 5.2
- CYP2D6 (cytochrome P450 family 2 subfamily D member 6 (gene/pseudogene)): biochemical pActivity 5.1
- CYP3A4 (cytochrome P450 family 3 subfamily A member 4): biochemical pActivity 4.5
- FBXO3 (F-box protein 3): biochemical pActivity 4.85
- FFP: biochemical pActivity 5.25
- GMNN (geminin DNA replication inhibitor): biochemical pActivity 5.1
- HIF1A (hypoxia inducible factor 1 subunit alpha): biochemical pActivity 4.7
- HPGD (15-hydroxyprostaglandin dehydrogenase): biochemical pActivity 5.2
- HSD17B10 (hydroxysteroid 17-beta dehydrogenase 10): biochemical pActivity 5.25
- KDM4E (lysine demethylase 4E): biochemical pActivity 4.4
- LMNA (lamin A/C): biochemical pActivity 6.25
- MAPK1 (mitogen-activated protein kinase 1): biochemical pActivity 5.0
- MAPT (microtubule associated protein tau): biochemical pActivity 4.9
- MTOR (mechanistic target of rapamycin kinase): cellular pActivity 5.43
- NFKB1 (nuclear factor kappa B subunit 1): biochemical pActivity 5.5
- NFKB2 (nuclear factor kappa B subunit 2): cellular pActivity 4.44
- NPSR1 (neuropeptide S receptor 1): biochemical pActivity 5.0
- PMP22 (peripheral myelin protein 22): biochemical pActivity 5.12
- RELA (RELA proto-oncogene, NF-kB subunit): cellular pActivity 4.44
- REP: biochemical pActivity 6.68
- RORC (RAR related orphan receptor C): biochemical pActivity 6.5
- SMN1 (survival of motor neuron 1, telomeric): biochemical pActivity 4.85
- THPO (thrombopoietin): biochemical pActivity 5.4
- TP53 (tumor protein p53): biochemical pActivity 4.5
